Relations of Homo sapiens NUTF2 in curated interaction databases, through Pathway Commons

NUTF2 interacts with AGR2 (BioGRID) [PMID 30575818]; AP2A1 (BioGRID) [PMID 26344197]; AP2A2 (BioGRID) [PMID 26344197]; BAG1 (BioGRID) [PMID 34428256]; BAP1 (BioGRID) [PMID 35446349]; BEND7 (IntAct/BioGRID) [PMID 32296183]; BRD4 (BioGRID) [PMID 32416067]; BRWD1 (IntAct/BioGRID) [PMID 32296183]; CAMK2G (IntAct/BioGRID) [PMID 32296183]; CCDC106 (IntAct/BioGRID) [PMID 32296183]; CCDC150 (IntAct/BioGRID) [PMID 32296183]; CCDC158 (BioGRID) [PMID 32296183]; CDKN1B (IntAct) [PMID 15057270]; CHCHD3 (IntAct/BioGRID) [PMID 32296183]; CHMP4A (IntAct/BioGRID) [PMID 32296183]; CKMT1A (IntAct/BioGRID) [PMID 32296183]; CKMT1B (IntAct/BioGRID) [PMID 32296183]; CLPP (IntAct/BioGRID) [PMID 32296183]; CTH (BioGRID) [PMID 26344197]; ELAVL1 (BioGRID) [PMID 19322201]; FAM50B (IntAct/BioGRID) [PMID 32296183]; FKBP2 (BioGRID) [PMID 26344197]; FTSJ1 (IntAct) [PMID 17353931]; GPX4 (BioGRID) [PMID 26344197]; HINT1 (BioGRID) [PMID 26344197].
NUTF2 interacts with HLA-B (IntAct) [PMID 17353931]; HMG20A (IntAct/BioGRID) [PMID 32296183]; HMG20B (IntAct/BioGRID) [PMID 32296183]; HNF4A (BIND) [PMID 14988562]; KCNAB2 (BioGRID) [PMID 26344197]; KHDC4 (IntAct/BioGRID) [PMID 32296183]; KPNA3 (IntAct) [PMID 15057270]; KPNA5 (IntAct) [PMID 15057270]; KPNB1 (IntAct/BioGRID) [PMID 9102465, 19098896, 35271311]; KRT86 (IntAct/BioGRID) [PMID 32296183]; KRTAP9-8 (IntAct/BioGRID) [PMID 32296183]; LASP1 (IntAct/BioGRID) [PMID 32296183]; LCE1C (IntAct/BioGRID) [PMID 32296183]; LCE5A (IntAct/BioGRID) [PMID 32296183]; LENG1 (IntAct/BioGRID) [PMID 32296183]; LRRK2 (IntAct) [PMID 31046837]; LUC7L2 (IntAct/BioGRID/HPRD) [PMID 16169070]; MAPT (IntAct) [PMID 35063084]; MOV10 (BioGRID) [PMID 22658674]; MRNIP (IntAct/BioGRID) [PMID 32296183]; MYOZ3 (IntAct/BioGRID) [PMID 32296183]; NAXE (BioGRID) [PMID 26344197]; NME1 (IntAct/BioGRID) [PMID 32296183]; NME4 (IntAct/BioGRID) [PMID 32296183]; NRIP3 (IntAct/BioGRID) [PMID 32296183].
NUTF2 interacts with NUP153 (BioGRID) [PMID 15522285, 35271311, 35831314]; NUP214 (BioGRID) [PMID 35271311]; NUP35 (BioGRID) [PMID 32344865]; NUP54 (IntAct/BioGRID/HPRD) [PMID 8707840, 32296183]; NUP62 (IntAct/BioGRID/HPRD) [PMID 7744965, 8707840, 15522285, 16730000, 25416956, 31515488 and 1 more]; NUP88 (BioGRID) [PMID 35271311]; NUP93 (BioGRID) [PMID 35271311, 35831314]; NUP98 (BioGRID) [PMID 35831314]; NXF1 (BioGRID) [PMID 10228171, 22658674]; ONECUT1 (BIND) [PMID 14988562]; PAX4 (BioGRID) [PMID 32296183]; PBX2 (HPRD) [PMID 14667819]; PBX4 (IntAct/BioGRID) [PMID 32296183]; PCNA (IntAct/BioGRID) [PMID 32296183]; PFKP (IntAct/BioGRID) [PMID 32296183]; PGAM1 (BioGRID) [PMID 26344197]; PGAM2 (BioGRID) [PMID 26344197]; PHF11 (IntAct/BioGRID) [PMID 32296183]; PPP1R13L (IntAct) [PMID 24855949]; PPP1R16A (IntAct/BioGRID) [PMID 32296183]; PRCP (BioGRID) [PMID 26344197]; PRDX3 (HPRD) [PMID 15750338]; PTMA (HPRD) [PMID 11310559]; RAB11A (BioGRID) [PMID 26344197]; RAB11B (BioGRID) [PMID 26344197].
NUTF2 interacts with RAB7A (BioGRID) [PMID 26344197]; RAN (IntAct/DIP/BioGRID/HPRD) [PMID 9533885, 10228171, 10567585, 10679025, 15057270, 15522285 and 9 more]; RANBP2 (BioGRID) [PMID 35271311]; RANGAP1 (BioGRID) [PMID 35271311]; RCC1 (BioGRID) [PMID 35271311]; RHOA (BioGRID) [PMID 26344197]; RPE (BioGRID) [PMID 26344197]; RPRD1B (IntAct/BioGRID) [PMID 32296183]; SCLY (BioGRID) [PMID 26344197]; SHMT2 (BioGRID) [PMID 22658674]; SOD1 (BioGRID) [PMID 26344197]; SPATC1L (IntAct/BioGRID) [PMID 32296183]; SPHK1 (HPRD) [PMID 12077123]; SPRY4 (IntAct/BioGRID) [PMID 32296183]; SREBF2 (IntAct) [PMID 15057270]; SUMO1 (BioGRID) [PMID 35271311]; TAGLN (BioGRID) [PMID 26344197]; TAGLN2 (BioGRID) [PMID 26344197]; TAGLN3 (BioGRID) [PMID 26344197]; TANGO2 (BioGRID) [PMID 26344197]; TEX35 (IntAct/BioGRID) [PMID 32296183]; THAP11 (BioGRID) [PMID 32296183]; THAP3 (IntAct/BioGRID) [PMID 32296183]; TLE5 (IntAct/BioGRID) [PMID 32296183]; TNPO1 (BioGRID) [PMID 35271311].
NUTF2 interacts with TP53BP2 (IntAct) [PMID 24855949]; TP53I3 (BioGRID) [PMID 35831314]; TRIM25 (BioGRID) [PMID 29117863]; TRIM67 (BioGRID) [PMID 36215168]; UBAP2 (IntAct/BioGRID) [PMID 32296183]; UBE2I (BioGRID) [PMID 35271311]; XPNPEP1 (BioGRID) [PMID 26344197]; YAF2 (IntAct/BioGRID) [PMID 32296183]; ZMAT2 (IntAct/BioGRID) [PMID 32296183]; ZNF473 (IntAct) [PMID 31515488].